BMP15
Homo sapiens, Harmonizome dataset Pathway Commons Protein-Protein Interactions

bone morphogenetic protein 15. The protein encoded by this gene is a member of the bone morphogenetic protein family which is part of the transforming growth factor-beta superfamily. The transforming growth factor-beta superfamily includes large families of growth and differentiation factors. It is thought that this protein may be involved in oocyte maturation and follicular development as a homodimer or by forming heterodimers with a related protein, Gdf9. Defects in this gene are the cause of ovarian dysgenesis 2.[provided by RefSeq, Sep 2009] (NCBI Entrez Gene Database, 9210)

Link: http://www.ncbi.nlm.nih.gov/gene/9210
Set type: interacting protein
Association: protein-protein associations from low-throughput or high-throughput protein-protein interaction data
Measurement: association by data aggregation

Genes (13):
BAMBI BMPR1B FKBP1A GDF9 HRAS MAP3K7 MAP3K7CL NRAS RRAS SMAD1 SMAD2 SMAD3 SMAD9
